InterPro Predicted Protein Domain Annotations
Organism: Homo sapiens
Source: Harmonizome
Protein domains predicted for gene products based on sequence similarity to known domain signatures

## Nanos/Xcat2
Genes: NANOS1, NANOS2, NANOS3

## UPF0722 protein C11orf88
Genes: HOATZ

## Ganglioside GM2 activator
Genes: GM2A

## Phospholipid-transporting ATPase IG
Genes: ATP11C

## Lipase, eukaryotic
Genes: LIPA, LIPF, LIPJ, LIPK, LIPM, LIPN

## Activator of Hsp90 ATPase, N-terminal
Genes: AHSA1, AHSA2P

## Putative 5-3 exonuclease
Genes: XRN1, XRN2

## DEAD2
Genes: BRIP1, DDX11, ERCC2, RTEL1

## Orotate phosphoribosyl transferase domain
Genes: UMPS

## Translationally controlled tumour protein
Genes: TPT1

## Golgi pH regulator, conserved domain
Genes: GPHRB

## DDHD
Genes: DDHD1, DDHD2, PITPNM1, PITPNM2, PITPNM3, SEC23IP

## Chromatin SPT2
Genes: SPTY2D1

## AdoMet-dependent rRNA methyltransferase, Spb1
Genes: FTSJ3

## BCMA, TALL-1 binding
Genes: TNFRSF17

## 4-hydroxybenzoate polyprenyl transferase
Genes: COQ2

## Probable phospholipid-transporting ATPase VD
Genes: ATP10D

## Cyclin Y
Genes: CCNY, CCNYL1

## Partial AB-hydrolase lipase domain
Genes: LIPA, LIPF, LIPJ, LIPK, LIPM, LIPN

## Graves disease carrier protein
Genes: SLC25A16, SLC25A24, SLC25A25, SLC25A42

## Ubiquitin-fold modifier 1
Genes: UFM1

## Cyclin A, chordates
Genes: CCNA1, CCNA2

## Glutaredoxin, eukaryotic/virial
Genes: GLRX, GLRX2, TXNRD3

## Prothymosin/parathymosin
Genes: PTMA, PTMS

## Tektin
Genes: TEKT1, TEKT2, TEKT3, TEKT4, TEKT5

## p53 transactivation domain
Genes: TP53

## Cyclin E
Genes: CCNE1, CCNE2

## Translation elongation factor EFTs/EF1B
Genes: TSFM

## Protein WFDC9/WFDC11
Genes: WFDC11, WFDC9

## MAP6/FAM154
Genes: MAP6, MAP6D1, SAXO1, SAXO2

